catechol
Homo sapiens, DSigDB

Evidence: ChEMBL activity

Targets (15):
- FEN1 (flap structure-specific endonuclease 1): Potency 5972.8 nM
- HIF1A (hypoxia inducible factor 1 subunit alpha): Potency 12589.3 nM
- POLB (DNA polymerase beta): Potency 39810.7 nM
- HSD17B10 (hydroxysteroid 17-beta dehydrogenase 10): Potency 1584.9 nM; Potency 2511.9 nM
- ALOX15 (arachidonate 15-lipoxygenase): Potency 15848.9 nM
- HPGD (15-hydroxyprostaglandin dehydrogenase): Potency 17782.8 nM; Potency 11220.2 nM
- MTOR (mechanistic target of rapamycin kinase): Potency 10399.2 nM
- L3MBTL1 (L3MBTL histone methyl-lysine binding protein 1): Potency 17782.8 nM
- ALDH1A1 (aldehyde dehydrogenase 1 family member A1): Potency 17782.8 nM; Potency 14125.4 nM
- APEX1 (apurinic/apyrimidinic endodeoxyribonuclease 1): Potency 35481.3 nM; Potency 28183.8 nM
- MPHOSPH8 (M-phase phosphoprotein 8): Potency 79432.8 nM
- EHMT2 (euchromatic histone lysine methyltransferase 2): Potency 1258.9 nM; Potency 1778.3 nM; Potency 1584.9 nM
- KDM4E (lysine demethylase 4E): Potency 14125.4 nM
- RECQL (RecQ like helicase): Potency 15848.9 nM
- KDM4A (lysine demethylase 4A): Potency 39810.7 nM
